Phenotype: muscle cell of abdominal 5 dorsal oblique muscle 5
Species: Drosophila melanogaster
Database: FlyBase phenotype annotations (phenotypic class, or the anatomical structure affected)
Description: Any muscle cell (FBbt:00005074) that is part of some abdominal 5 dorsal oblique muscle 5 (FBbt:00058643).
Identifier: FBbt:00000833
Synonyms: A5 DO5 cell
Parent terms: is a muscle cell of dorsal oblique muscle 5; is a abdominal 5 dorsal oblique muscle cell; part of abdominal 5 dorsal oblique muscle 5

Genes whose perturbation gives this phenotype (5):
- insc (inscuteable): insc<P49> PMID:10068642
- spdo (sanpodo): spdo<K433> PMID:10068642
- kn (knot): kn<hs.PS> PMID:10068642
- numb (numb): numb<1> PMID:10068642; numb<1> PMID:9428422
- ab (abrupt): ab<G5> PMID:7498790; ab<1D> PMID:7498790; ab<clu-1> PMID:7498790; 2 more
